# METHYL 2,4-DIHYDROXYBENZOATE

Organism: Homo sapiens
Source: Probes & Drugs

Targets (6):
- CA1 (carbonic anhydrase 1): biochemical pActivity 6.08
- CA12 (carbonic anhydrase 12): biochemical pActivity 6.02
- CA14 (carbonic anhydrase 14): biochemical pActivity 6.07
- CA2 (carbonic anhydrase 2): biochemical pActivity 6.12
- CA7 (carbonic anhydrase 7): biochemical pActivity 6.07
- CA9 (carbonic anhydrase 9): biochemical pActivity 6.05
